holoprosencephaly 2
Xenopus tropicalis, Alliance of Genome Resources disease annotations

A holoprosencephaly that has material basis in mutation in the homeobox-containing SIX3 gene on chromosome 2p21.

Identifier: DOID:0110872
Synonyms: HPE2
Parent terms: is a autosomal dominant disease; is a holoprosencephaly
Evidence codes: IEA electronic annotation

Associated genes (1):
- six3 (SIX homeobox 3): implicated via orthology, IEA based on SIX3 (Hsa), Six3 (Mmu)
